ABCF3
Homo sapiens, miEAA, miRTarBase mature

microRNAs (67):
hsa-miR-4738-3p, hsa-miR-4537, hsa-miR-155-3p, hsa-miR-6845-3p, hsa-miR-8485, hsa-miR-6888-3p, hsa-miR-6851-5p, hsa-miR-6784-3p, hsa-miR-4252, hsa-miR-6134, hsa-miR-6499-3p, hsa-miR-6720-5p, hsa-miR-196a-3p, hsa-miR-6510-3p, hsa-miR-6873-3p, hsa-miR-766-3p, hsa-miR-7847-3p, hsa-miR-593-3p, hsa-miR-6086, hsa-miR-7703, hsa-miR-3187-5p, hsa-miR-3190-5p, hsa-miR-6880-5p, hsa-miR-455-3p, hsa-miR-1285-5p,
hsa-miR-6511a-3p, hsa-miR-377-5p, hsa-miR-939-3p, hsa-miR-340-3p, hsa-miR-769-5p, hsa-miR-665, hsa-miR-5189-5p, hsa-miR-4684-5p, hsa-miR-3941, hsa-miR-548s, hsa-miR-3672, hsa-miR-3065-5p, hsa-miR-329-3p, hsa-miR-1292-3p, hsa-miR-362-3p, hsa-miR-508-5p, hsa-miR-6818-3p, hsa-miR-3689d, hsa-miR-603, hsa-miR-4786-5p, hsa-miR-3926, hsa-miR-4793-3p, hsa-miR-6512-3p, hsa-miR-6862-3p, hsa-miR-6516-5p,
hsa-miR-1285-3p, hsa-miR-612, hsa-miR-4695-3p, hsa-miR-6864-3p, hsa-miR-6860, hsa-miR-7110-3p, hsa-miR-3664-5p, hsa-miR-6840-3p, hsa-miR-6817-3p, hsa-miR-4522, hsa-miR-3120-5p, hsa-miR-6827-3p, hsa-miR-6895-3p, hsa-miR-6849-3p, hsa-miR-1229-3p, hsa-miR-6511b-3p, hsa-miR-661
